Gene set: atrioventricular canal
Species: Danio rerio
Database: FishEnrichr library Anatomy GeneRIF
Set type: genes linked to the term through PubMed papers that mention both

Genes (11):
192346, ahr2, crip2, dchs1b, id4, kcnh6a, notch1b, nppa, nppb, nr2f1a, rnf207b
